# 18498629-GeneList

Organism: Homo sapiens
Source: Harmonizome dataset GeneSigDB Published Gene Signatures
Set type: PubMedID
Association: gene-PubMedID associations by PubMedID of publication reporting gene signature
Measurement: association by data aggregation

Genes (181):
ABCA8, ABI3BP, ACKR1, ADGRF5, ADGRL4, ADRA2A, AKAP12, ANGPTL1, ANK2, ANLN, ASPM, ATAD2, AURKA, AURKB, BBOF1, BIRC5, BRIP1, BUB1, BUB1B, C3, CCNA2, CCNB1, CCNB2, CCNE2, CDC20,
CDC7, CDCA3, CDCA5, CDH5, CDK1, CDKN3, CENPA, CENPF, CENPK, CENPM, CENPU, CEP55, CHRDL1, CKS2, CNRIP1, COL14A1, COL16A1, COQ6, CSE1L, CYBRD1, DBF4, DDX39A, DEPDC1, DEPDC1B, DLC1,
DLGAP5, DOCK8, DSCC1, DTL, DUSP1, E2F3, E2F7, EBF1, EBF2, ECM2, ECT2, EGR1, ELK3, EMCN, EPAS1, EZH2, FANCI, FEN1, FOS, FOSB, FOXM1, FRMD6, GINS1, GINS2, GNG11,
GNG2, GTSE1, H2AX, H2AZ1, HELLS, HJURP, HMGA1, HMGB2, HMMR, IER2, IGF1, IQGAP3, JUN, JUNB, KCTD12, KIF11, KIF13B, KIF14, KIF15, KIF18B, KIF20A, KIF23, KIF2C, KIF4A, KMT2A,
KNL1, LAMA2, LMNB1, MAD2L1, MCM10, MCM6, MELK, MEOX1, MEOX2, MKI67, MMRN2, MND1, MTHFD2, MYBL1, NCAPG, NDC80, NDN, NEK2, NFATC2, NR4A1, NTN4, NUF2, NUSAP1, OGN, PAICS,
PBK, PCLAF, PCNA, PDGFD, PGM5, PLAC9, PLSCR4, PMP22, PRC1, PRICKLE2, PTGER4, PTGS2, PTPN21, PTPRB, PTTG1, RACGAP1, RAD51AP1, RASSF5, RBMS3, RECK, RMI2, RRM2, RUMY3, RUNX1T1, SACK1D,
SERPINB9, SGO2, SH3D19, SKP2, SLIT2, SPARCL1, STAMBPL1, STMN1, SYNE3, TBC1D31, TGFBR2, TK1, TMPO, TNS1, TOP2A, TPX2, TRIP13, TTK, TYMS, UBE2C, UBE2T, UHRF1, VRK1, VWF, ZCCHC24,
ZDHHC3, ZEB2, ZFP36, ZNF367, ZNF423, ZWINT

Study: PMID:18498629
Link: http://genesigdb.org/genesigdb/signaturedetail.jsp?signatureId=18498629-GeneList
